Organism: Homo sapiens
Source: miEAA, GO Annotations indirect mature

microRNAs (4):
hsa-miR-145-5p hsa-miR-181a-5p hsa-miR-200c-3p hsa-miR-30a-5p

microRNA set: positive regulation of glomerulus development (GO:0090193)
